Garritornis isidorei: curated Gene Ontology annotations
Source: UniProt-GOA
Evidence codes: ISS sequence or structural similarity

mitochondrial inner membrane (cellular component, GO:0005743)
- MT-CYB (Cytochrome b): located in, ISS
